Set: PMC7473788 F5
Species: Homo sapiens
Database: Enrichr library PFOCR Pathways 2023
Study: PMC7473788
Set type: genes read from a pathway figure of a published paper
Resource: https://pfocr.wikipathways.org/

Genes (9):
AMOT CDX2 LATS1 LATS2 NF2 SOX2 TEAD4 TFAP2C YAP1
